Increased head circumference
Homo sapiens, DisGeNET, all sources

UMLS: C4083076
Class: Finding

Score 0.1 to 0.3 (11):
- NONO (non-POU domain containing octamer binding)
- RPS6KA3 (ribosomal protein S6 kinase A3)
- CRADD (CARD and death domain containing adaptor protein)
- TNFRSF11A (TNF receptor superfamily member 11a)
- PIGL (phosphatidylinositol glycan anchor biosynthesis class L)
- PGAP2 (post-GPI attachment to proteins 2)
- PIGV (phosphatidylinositol glycan anchor biosynthesis class V)
- PIGO (phosphatidylinositol glycan anchor biosynthesis class O)
- PIGY (phosphatidylinositol glycan anchor biosynthesis class Y)
- PGAP3 (post-GPI attachment to proteins phospholipase 3)
- PIGW (phosphatidylinositol glycan anchor biosynthesis class W)
